Phenotype: heart contraction (part 2 of 2)
Species: Danio rerio
Database: ZFIN single-gene phenotypes, by affected structure or process
Description: The multicellular organismal process in which the heart decreases in volume in a characteristic way to propel blood through the body.
Identifier: GO:0060047
Synonyms: heart beating
Parent terms: is a heart process; part of blood circulation
Child terms with annotated genes: cardiac muscle contraction (16)
Aspect: biological process

Genes whose perturbation gives this phenotype, continued:
- mef2aa: (disrupted) AB + MO2-mef2aa ZDB-PUB-050823-2; (decreased rate) AB + MO1-mef2aa ZDB-PUB-050823-2
- mef2cb: (decreased rate) WT + MO1-mef2cb ZDB-PUB-110511-7
- meis1b: (disrupted) WT + MO2-meis1b ZDB-PUB-080801-2; (decreased rate) WT + MO1-meis1b ZDB-PUB-101108-31
- meis2b: (decreased frequency) zf13Tg + MO2-meis2b ZDB-PUB-120928-16
- metrn: (increased frequency) metrn<nt200/+>; mi2004Tg ZDB-PUB-211119-7
- mgat1b: (decreased process quality) mgat1b<ecu300/ecu300> (AB) ZDB-PUB-231125-2
- mios: (decreased rate) TL + MO1-mios ZDB-PUB-210112-2
- mir145: (delayed) WT + MO1-mir145 ZDB-PUB-091023-21
- mmd (monocyte to macrophage differentiation-associated): (disrupted) AB + MO1-mmd ZDB-PUB-120724-8
- mrps18b: (process quality) mrps18b<xu0425Gt/xu0425Gt> (WIK) ZDB-PUB-130110-7
- mtor: (decreased efficacy) mtor<xu015Gt/+> (WIK) ZDB-PUB-210603-33
- myb: (decreased rate) WT + MO1-myb ZDB-PUB-080801-18
- mybpc3: (decreased rate) nkhspGFF3AEt + MO1-mybpc3 ZDB-PUB-141005-4; (process quality) mybpc3<dsme1/dsme1>; zf3671Tg ZDB-PUB-220827-17; (decreased rate of continuous process) mybpc3<dsme1/+>; zf3671Tg ZDB-PUB-220827-17; 2 more
- myh11a: (increased frequency) myh11a<p318/p318> ZDB-PUB-160220-3; (increased frequency) myh11a<m498/+> ZDB-PUB-160220-3; (increased frequency) myh11a<m498/m498> ZDB-PUB-160220-3
- myh6: (decreased process quality) myh6<dhu423/+> ZDB-PUB-121030-7; (decreased rate) twu34Tg + MO1-myh6 ZDB-PUB-150227-8; (decreased rate) WT + MO1-myh6 ZDB-PUB-200125-8
- myh7l: (decreased process quality) myh7l<xu093/+> ZDB-PUB-211224-12; (decreased process quality) myh7l<xu093/xu093> ZDB-PUB-211224-12
- myl2b (myosin, light chain 2b, regulatory, cardiac, slow): (decreased process quality) AB + MO2-myl2b ZDB-PUB-220824-18
- myl4: (decreased frequency) myl4<bw24/bw24>; bw6Tg ZDB-PUB-191119-1
- myl7: (disrupted) myl7<m225/m225> (AB) ZDB-PUB-970210-24; (disrupted) WT + MO2-myl7 ZDB-PUB-080326-24
- mylk3 (myosin light chain kinase 3): (increased rate) WT + MO1-mylk3 ZDB-PUB-070924-8
- myo5b: (decreased rate) myo5b<uq23ks/uq23ks> ZDB-PUB-190227-6
- myot: (decreased rate) WT + MO1-myot ZDB-PUB-150414-8
- nav3: (decreased magnitude) nav3<zf4144/zf4144>; zf4143Tg (TU) ZDB-PUB-220119-2
- ndrg4: (amplitude) WT + MO2-ndrg4 ZDB-PUB-080415-16; (decreased rate) WT + MO2-ndrg4 ZDB-PUB-080415-16
- ndufa7: (decreased rate) twu34Tg + MO1-ndufa7 ZDB-PUB-201002-204
- neb: (decreased rate) neb<hu2849/hu2849> (AB) ZDB-PUB-120105-28
- nkap: (disrupted) nkap<zf3216/zf3216> (AB) ZDB-PUB-191008-1
- nkx2-5: (decreased rate) WT + MO1-nkx2.5 ZDB-PUB-080326-9; (irregular rhythm) WT + MO1-nkx2.5 ZDB-PUB-080326-9; (increased rate) nkx2.5<vu179/vu179> ZDB-PUB-170616-11
- nkx2.7: (arrhythmic) twu34Tg + MO3-nkx2.7 ZDB-PUB-090123-18
- nme2b.1: (process quality) WT + MO2-nme2b.1 ZDB-PUB-110408-1; (decreased rate) WT + MO2-nme2b.1 ZDB-PUB-091023-23
- nop56: (disrupted) nop56<hi3101Tg> ZDB-PUB-090807-12
- npas4l: (decreased magnitude) npas4l<s5/s5> ZDB-PUB-111205-10; (decreased magnitude) npas4l<sm0/sm0> ZDB-PUB-111205-10
- nrg1: (increased variability of rate) nrg1<nc26/nc26> ZDB-PUB-171222-9
- nt5c2a: (increased frequency) AB + MO1-nt5c2a ZDB-PUB-201002-190; (increased frequency) nt5c2a<sa17723/+> ZDB-PUB-201002-190; (increased frequency) nt5c2a<sa17723/sa17723> ZDB-PUB-201002-190
- nt5c2b (5'-nucleotidase, cytosolic IIb): (increased frequency) AB + MO1-nt5c2b ZDB-PUB-201002-190
- nucleolin: (process quality) chb1Tg + MO1-ncl ZDB-PUB-131029-21
- nuf2: (decreased rate) nuf2<hi2769Tg> ZDB-PUB-090807-12
- nup37: (irregular rhythm) WT + MO1-nup37 ZDB-PUB-170615-9; (decreased rate) WT + MO1-nup37 ZDB-PUB-170615-9
- nup43: (decreased rate) twu26Tg + MO2-nup43 ZDB-PUB-170615-9; (decreased rate) twu26Tg + MO1-nup43 ZDB-PUB-170615-9; (decreased rate) WT + MO2-nup43 ZDB-PUB-170615-9; 1 more
- obscnb: (decreased rate) EKW + MO2-obscnb ZDB-PUB-060623-5; (decreased rate) twu34Tg + MO3-obscnb + MO4-obscnb ZDB-PUB-091204-19
- oma1: (decreased rate) AB + MO1-oma1 ZDB-PUB-150916-18
- opa1: (decreased rate) AB + MO1-opa1 ZDB-PUB-130408-11
- orai1b: (decreased magnitude) WT + MO2-orai1b ZDB-PUB-120207-7; (decreased rate) WT + MO2-orai1b ZDB-PUB-120207-7
- pafah1b1b: (delayed) WT + MO1-pafah1b1b ZDB-PUB-090807-21
- pank2: (decreased rate) AB + MO1-pank2 ZDB-PUB-151019-5
- pard6a: (decreased rate) AB/TL + MO2-pard6a ZDB-PUB-211005-1
- parvb: (disrupted) WT + MO1-parvb ZDB-PUB-060825-15
- pdlim7: (decreased occurrence) WT + MO3-pdlim7 ZDB-PUB-091120-30; (decreased occurrence) WT + MO4-pdlim7 ZDB-PUB-091120-30
- piezo2a: (decreased rate of occurrence) WT + MO1-piezo2a ZDB-PUB-200422-37
- pil: (disrupted) pil<m340/m340> ZDB-PUB-970210-24
- pink1 (PTEN induced kinase 1): (decreased process quality) WT + MO5-pink1 ZDB-PUB-130313-12
- pitx2: (arrhythmic) pitx2<ups6/ups6> ZDB-PUB-191111-6; (decreased rate) pitx2<ups6/ups6> ZDB-PUB-191111-6; (decreased rate) pitx2<ups6/+> ZDB-PUB-191111-6; 1 more
- pkd2: (decreased rate) pkd2<hi4166Tg/hi4166Tg> ZDB-PUB-130218-3; (arrhythmic) pkd2<hi4166Tg/hi4166Tg> ZDB-PUB-130218-3; (asynchronous) pkd2<hi4166Tg/hi4166Tg> ZDB-PUB-130218-3
- pkp2: (decreased rate) AB + MO1-pkp2 ZDB-PUB-121121-24
- plcg1 (phospholipase C, gamma 1): (disrupted) WT + MO2-plcg1 ZDB-PUB-050711-7; (disrupted) plcg1<m582/m582> (AB) ZDB-PUB-050711-7; (disrupted) WT + MO1-plcg1 ZDB-PUB-050711-7
- pld1b: (decreased rate) pld1b<sa1311/sa1311> (TL) ZDB-PUB-120207-1
- plekha7a: (decreased rate) AB + MO1-plekha7a ZDB-PUB-110609-40
- plk1: (decreased occurrence) plk<tg290/tg290> ZDB-PUB-970210-25; (decreased occurrence) plk<ty105b/ty105b> ZDB-PUB-970210-25
- poc1b: (decreased rate) AB + MO3-poc1b ZDB-PUB-150719-2
- popdc1: (arrhythmic) popdc1<icl1/icl1> (AB) ZDB-PUB-151208-1; (decreased rate) popdc1<icl1/icl1> (AB) ZDB-PUB-151208-1
- popdc2 (popeye domain cAMP effector 2): (decreased frequency) WT + MO1-popdc2 ZDB-PUB-120202-12; (arrhythmic) WT + MO1-popdc2 ZDB-PUB-120202-12
- pou6f1: (decreased frequency) AB + MO1-pou6f1 ZDB-PUB-181118-6
- ppd: (disrupted) ppd<m301/m301> (AB) ZDB-PUB-970210-24
- ppm1kb: (decreased rate) twu34Tg + MO1-ppm1kb ZDB-PUB-070330-30
- ppp2r3a: (decreased rate) ppp2r3a<ihb370/ihb370> ZDB-PUB-181128-5; (decreased rate) ppp2r3a<ihb369/ihb369> ZDB-PUB-181128-5
- prdm16: (decreased rate) WT + MO4-prdm16 ZDB-PUB-130710-1
- ptpn21: (disrupted) WT + MO1-ptpn21 ZDB-PUB-071001-19
- ptprz1b: (process quality) ptprz1b<aa65/aa65>; ia5Tg; s843Tg (AB) ZDB-PUB-211116-6; (decreased rate) ptprz1b<aa65/aa65>; ia5Tg; s843Tg (AB) ZDB-PUB-211116-6
- pxna: (decreased process quality) WT + MO3-pxna ZDB-PUB-160310-11; (decreased process quality) WT + MO2-pxna ZDB-PUB-160310-11
- quh: (disrupted) quh<tq268/tq268> ZDB-PUB-970210-25
- rad21a: (decreased rate) sd2Tg; zp5Tg + MO2-rad21a ZDB-PUB-151001-6; (decreased rate) WT + MO2-rad21a ZDB-PUB-141108-5
- rangrf: (decreased rate) AB + MO1-rangrf ZDB-PUB-160224-5; (decreased rate) AB + MO2-rangrf ZDB-PUB-160224-5
- rasa3 (RAS p21 protein activator 3): (increased rate) y1Tg + MO3-rasa3 ZDB-PUB-180131-9
- rbfox1l (RNA binding fox-1 homolog 1, like): (process quality) WT + MO3-rbfox1l ZDB-PUB-151201-1
- rbm24a: (process quality) WT + MO4-rbm24a ZDB-PUB-120223-14; (process quality) WT + MO5-rbm24a ZDB-PUB-120223-14; (process quality) WT + MO3-rbm24a ZDB-PUB-120223-14; 3 more
- rbm24b (RNA binding motif protein 24b): (decreased rate) AB + MO1-rbm24b ZDB-PUB-111027-38
- rcan3 (regulator of calcineurin 3): (decreased rate) WT + MO1-rcan3 ZDB-PUB-240107-4; (decreased rate) rcan3<scu103/scu103> ZDB-PUB-240107-4; (irregular rhythm) rcan3<scu103/scu103> ZDB-PUB-240107-4; 1 more
- reep5: (irregular rhythm) WT + MO1-reep5 ZDB-PUB-200222-3; (decreased rate) WT + CRISPR1-reep5 ZDB-PUB-200222-3; (irregular rhythm) WT + CRISPR1-reep5 ZDB-PUB-200222-3
- rnf207b: (process quality) AB/TU + MO1-rnf207b + MO4-tp53 ZDB-PUB-141005-1; (process quality) AB/TU + MO2-rnf207b + MO4-tp53 ZDB-PUB-141005-1
- rragca: (decreased efficacy) rragca<xu087/xu087> (WIK) ZDB-PUB-210603-33
- sap130a: (process quality) sap130a<pt32a/pt32a>; twu34Tg ZDB-PUB-230915-63
- sap30l: (decreased efficiency) AB + MO2-sap30l + MO4-tp53 ZDB-PUB-120724-30; (decreased efficiency) AB + MO2-sap30l ZDB-PUB-120724-30; (decreased rate) AB + MO2-sap30l ZDB-PUB-120724-30; 5 more
- scarna1: (process quality) AB + MO1-scarna1 ZDB-PUB-150429-4
- scfd1: (decreased rate of continuous process) scfd1<vcc44/vcc44> ZDB-PUB-231028-53; (decreased process quality) scfd1<vcc44/vcc44> ZDB-PUB-231028-53; (decreased process quality) scfd1<vcc43/vcc43> ZDB-PUB-231028-53; 3 more
- scn12aa: (decreased rate) f1Tg + MO2-scn12aa ZDB-PUB-100330-29; (decreased rate) f1Tg + MO1-scn12aa ZDB-PUB-100330-29
- scn5lab: (decreased rate) f1Tg + MO1-scn5lab ZDB-PUB-100330-29; (decreased rate) f1Tg + MO2-scn5lab ZDB-PUB-100330-29
- sema3fb: (decreased rate) sema3fb<ca305/ca305> ZDB-PUB-220824-7
- septin15: (decreased rate) WT + MO1-septin15 ZDB-PUB-170328-9; (decreased process quality) WT + MO1-septin15 ZDB-PUB-170328-9; (process quality) WT + MO1-septin15 ZDB-PUB-170328-9
- sgo1: (decreased rate) WT + MO3-sgo1 ZDB-PUB-141006-1; (decreased rate) WT + MO1-sgo1 ZDB-PUB-141006-1; (decreased rate) WT + MO2-sgo1 ZDB-PUB-141006-1
- shoc2: (increased rate) shoc2<uky101/uky101> ZDB-PUB-181018-7; (increased rate) WT + MO1-shoc2 ZDB-PUB-181018-7; (decreased rate) WT + MO1-shoc2 ZDB-PUB-181018-7
- shox2 (shox homeobox 2): (decreased rate) WT + MO1-shox2 ZDB-PUB-070330-25; (decreased occurrence) WT + MO2-shox2 ZDB-PUB-130322-4; (decreased rate) WT + MO1-shox2 ZDB-PUB-160504-6; 2 more
- sky: (decreased intensity) sky<ts254/ts254> ZDB-PUB-970210-25; (decreased rate) sky<ts254/ts254> ZDB-PUB-970210-34
- slc2a10: (decreased rate) AB + MO2-slc2a10 ZDB-PUB-111129-35; (decreased rate) AB + MO1-slc2a10 ZDB-PUB-111129-35
- slc2a12 (solute carrier family 2 member 12): (decreased rate) WT + MO2-slc2a12 ZDB-PUB-141019-1; (irregular rhythm) WT + MO2-slc2a12 ZDB-PUB-141019-1
- slc38a9: (decreased rate) slc38a9<ouc101/ouc101> ZDB-PUB-220424-16
- slc4a1a: (decreased rate) slc4a1a<tr265/tr265> ZDB-PUB-090814-13; (increased rate) slc4a1a<tr265/tr265> ZDB-PUB-090814-13
- slc8a1a: (irregular rhythm) slc8a1a<m158/m158> (AB) ZDB-PUB-970210-24; (decreased process quality) slc8a1a<tc318d/tc318d>; twu34Tg ZDB-PUB-150116-8; (decreased rate) slc8a1a<tc318d/tc318d>; twu34Tg ZDB-PUB-150116-8; 20 more
- slc8a4a: (decreased rate) TU + MO1-slc8a4a + MO4-tp53 ZDB-PUB-121102-40; (decreased rate) TU + MO1-slc8a4a ZDB-PUB-121102-40
- slp: (decreased rate) slp<tq235c/tq235c> ZDB-PUB-970210-34; (decreased intensity) slp<tq235c/tq235c> ZDB-PUB-970210-25
- slwm: (decreased rate) slwm<m51/m51> (HK/SING) ZDB-PUB-970210-24
- smad4a: (decreased rate) WT + MO6-smad4a ZDB-PUB-160802-5
- smad7: (decreased rate) AB + MO1-smad7 ZDB-PUB-111129-35
- smarca4a: (decreased rate) smarca4a<a50/a50> (AB) ZDB-PUB-000505-15; (arrested) smarca4a<a50/a50> (AB) ZDB-PUB-000505-15; (arrested) smarca4a<a8/a8> (AB) ZDB-PUB-000505-15; 1 more
- smarcal1 (SWI/SNF related, matrix associated, actin dependent regulator of chromatin, subfamily a-like 1): (decreased rate) AB + MO1-smarcal1 ZDB-PUB-100105-21
- smarcc1a: (decreased rate) smarcc1a<sk29/sk29>; sd12Tg/sd12Tg ZDB-PUB-230422-49; (decreased rate) smarcc1a<sk29/sk29> ZDB-PUB-230422-49; (decreased efficacy) smarcc1a<sk29/sk29> ZDB-PUB-230422-49
- smyd1b: (absent process) smyd1b<sa15678/sa15678> ZDB-PUB-210508-1; (arrested) smyd1b<b212/b212> ZDB-PUB-970210-25; (arrested) smyd1b<zf340/zf340> ZDB-PUB-110823-10; 5 more
- smyd2a: (decreased rate) WT + MO1-smyd2a ZDB-PUB-120727-22; (decreased rate) WT + MO2-smyd2a ZDB-PUB-120727-22; (decreased rate) WT + MO2-smyd2a ZDB-PUB-121016-26; 1 more
- snai1b: (decreased frequency) snai1b<bns351/bns351>; s883Tg ZDB-PUB-210622-50
- sos2: (increased rate) WT + MO1-sos2 ZDB-PUB-161207-4
- spen: (disrupted) AB/TU + MO1-spen ZDB-PUB-210209-2; (disrupted) AB/TU + MO2-spen ZDB-PUB-210209-2; (decreased rate) AB/TU + MO2-spen ZDB-PUB-210209-2; 1 more
- sra1: (disrupted) WT + MO1-sra1 ZDB-PUB-081218-7
- stc1l (stanniocalcin 1, like): (decreased frequency) stc1l<mi610/mi610> ZDB-PUB-231115-8
- str: (disrupted) str<tu255b/tu255b> ZDB-PUB-970210-25
- stx4: (decreased frequency) stx4<ci1016/ci1016> ZDB-PUB-220524-4
- stxbp1a: (decreased rate) stxbp1a<s3000/s3000> (WIK) ZDB-PUB-160311-4
- surf1: (process quality) WT + MO1-surf1 ZDB-PUB-070907-25; (decreased rate) WT + MO1-surf1 ZDB-PUB-070907-25; (decreased process quality) surf1<cri2/cri2> ZDB-PUB-230217-33; 1 more
- svila: (process quality) WT + MO1-svila ZDB-PUB-150131-6
- syn3: (increased rate of continuous process) AB + MO1-syn3 ZDB-PUB-221212-1
- synpo2la: (decreased occurrence) WT + MO1-synpo2la ZDB-PUB-100317-14
- synpo2lb (synaptopodin 2-like b): (decreased occurrence) WT + MO1-synpo2lb ZDB-PUB-100317-14
- taf1: (arrested) taf1<uu1941/uu1941> (AB) ZDB-PUB-190726-3
- taf5: (process quality) taf5<stl325/stl325> ZDB-PUB-231002-109; (process quality) taf5<stl325/stl325>; twu34Tg ZDB-PUB-231002-109
- tafazzin: (decreased rate) WT + MO1-tafazzin ZDB-PUB-060703-2
- tamm41: (decreased rate) tamm41<rj109/rj109> ZDB-PUB-190303-7; (process quality) tamm41<rj109/rj109> ZDB-PUB-190303-7
- tango2: (decreased process quality) tango2<zju504/zju504> (AB) ZDB-PUB-221021-1; (arrhythmic) tango2<zju504/zju504> (AB) ZDB-PUB-221021-1
- tbx1: (decreased rate) AB + MO2-tbx1 ZDB-PUB-100614-24; (decreased rate) tbx1<tm208/tm208> ZDB-PUB-130410-19
- tbx20: (decreased magnitude) tbx20<m245/m245> ZDB-PUB-161203-6; (rhythm quality) AB + MO1-tbx20 ZDB-PUB-021105-11; (rhythm quality) AB + MO2-tbx20 ZDB-PUB-021105-11
- tbx2b: (rhythm quality) s878Tg + MO5-tbx2b ZDB-PUB-080326-29
- tbx5a: (decreased rate) WT + MO1-tbx5a ZDB-PUB-171128-11; (decreased rate) tbx5a<m21/m21>; sd12Tg/sd12Tg ZDB-PUB-230422-49; (decreased frequency) tbx5a<m21/m21> ZDB-PUB-020913-3; 3 more
- tbx5b (T-box transcription factor 5b): (decreased rate) s883Tg + MO1-tbx5b ZDB-PUB-130312-12; (decreased rate) s883Tg + MO2-tbx5b ZDB-PUB-130312-12
- tfpi2: (decreased rate) WT + MO2-tfpi2 ZDB-PUB-141217-21; (decreased rate) WT + MO1-tfpi2 ZDB-PUB-141217-21
- tln1: (decreased frequency) WT + MO1-tln1 ZDB-PUB-150828-8; (decreased frequency) tln1<f102k/f102k> ZDB-PUB-150828-8; (decreased efficiency) tln1<f102k/f102k> ZDB-PUB-150828-8; 1 more
- tmem161b: (decreased rate) tmem161b<uq4ks/+>; tmem161b<uq5ks/+> ZDB-PUB-210220-2; (irregular rhythm) tmem161b<uq4ks/uq4ks>; hu11688Tg ZDB-PUB-210220-2; (irregular rhythm) tmem161b<uq4ks/uq4ks> ZDB-PUB-210220-2
- tmem65: (decreased rate) WT + MO1-tmem65 ZDB-PUB-150926-8
- tmem88a: (decreased frequency) WT + MO3-tmem88a + MO4-tmem88a ZDB-PUB-130816-37; (process quality) WT + MO1-tmem88a ZDB-PUB-140213-18; (process quality) WT + MO2-tmem88a ZDB-PUB-140213-18
- tmprss4a: (decreased rate) WT + MO1-tmprss4a ZDB-PUB-110613-35
- tnnc1a: (disrupted) tnnc1a<m656/m656> (AB) ZDB-PUB-970210-24
- tnni1b (troponin I type 1b (skeletal, slow)): (decreased rate) tnni1b<zf3081/zf3081> ZDB-PUB-180726-6
- tnnt2a: (decreased rate) tnnt2a<hu11320/hu11320> (TL) ZDB-PUB-210501-31; (arrested) rk8Tg; ubs4Tg + MO1-tnnt2a ZDB-PUB-240516-5; (decreased process quality) li1Tg + MO1-tnnt2a ZDB-PUB-140924-1; 20 more
- tomm70 (translocase of outer mitochondrial membrane 70): (decreased process quality) WT + MO1-tomm70a ZDB-PUB-170214-312; (decreased process quality) WT + MO2-tomm70a ZDB-PUB-170214-312
- tpm4a: (occurrence) tpm4a<ct31aGt/ct31aGt> (AB/TL) ZDB-PUB-111117-23; (arrested) WT + MO5-tpm4a ZDB-PUB-080630-18
- trdn: (decreased rate of continuous process) WT + MO2-trdn + MO3-trdn ZDB-PUB-210929-14
- trpm7: (decreased rate) WT + MO3-trpm7 ZDB-PUB-130806-5
- tspy: (decreased rate) twu34Tg + MO2-tspy ZDB-PUB-201021-7
- ttn.2: (decreased process quality) ttn.2<sfc12/sfc12> (EKW) ZDB-PUB-151019-11; (decreased process quality) ttn.2<sfc9/sfc9> (EKW) ZDB-PUB-151019-11; (process quality) ttn.2<m171/m171> (AB) ZDB-PUB-020122-5; 15 more
- uba2: (decreased process quality) uba2<nni101/nni101> (AB/TL) ZDB-PUB-210528-4
- unc45b: (arrested) WT + MO3-unc45b ZDB-PUB-070629-29
- unm_tk34b: (decreased intensity) unm_tk34b<tk34b/tk34b> ZDB-PUB-970210-25; (decreased frequency) unm_tk34b<tk34b/tk34b> ZDB-PUB-970210-34
- unm_tw212e: (arrested) unm_tw212e<tw212e/tw212e> ZDB-PUB-970210-25
- unm_zf627: (disrupted) unm_zf627<zf627/zf627>; sj2Tg ZDB-PUB-141127-2
- unm_zf628: (disrupted) unm_zf628<zf628/zf628>; sj2Tg ZDB-PUB-141127-2
- unm_zf630: (disrupted) unm_zf630<zf630/zf630>; sj2Tg ZDB-PUB-141127-2
- unm_zf631: (disrupted) unm_zf631<zf631/zf631>; sj2Tg ZDB-PUB-141127-2
- unm_zf635: (disrupted) unm_zf635<zf635/zf635>; sj2Tg ZDB-PUB-141127-2
- unm_zf636: (disrupted) unm_zf636<zf636/zf636>; sj2Tg ZDB-PUB-141127-2
- usp13: (process quality) WT + MO2-usp13 ZDB-PUB-150131-6; (decreased rate) WT + MO2-usp13 ZDB-PUB-150131-6
- vapa: (decreased rate) TU + MO1-vapa ZDB-PUB-180609-14
- vapb: (decreased rate) TU + MO1-vapb ZDB-PUB-180609-14
- vars2: (decreased rate) AB/TU + MO1-vars2 ZDB-PUB-220710-9
- vcla: (decreased process quality) WT + MO1-vcla ZDB-PUB-160310-11
- vcp: (decreased frequency) WT + MO4-vcp ZDB-PUB-180717-4; (decreased magnitude) WT + MO4-vcp ZDB-PUB-180717-4
- vezf1b: (process quality) WT + MO3-vezf1b ZDB-PUB-200109-4
- vhl: (process quality) vhl<hu2117/hu2117> ZDB-PUB-150414-6; (increased rate) vhl<hu2081/+>; vhl<hu2117/+> ZDB-PUB-090324-15
- viper: (arrested) viper<ta52e/ta52e> ZDB-PUB-970210-25
- vps28: (decreased occurrence) vps28<tju6/tju6> (TU) ZDB-PUB-190110-6
- washc4 (WASH complex subunit 4): (decreased frequency) WT + MO1-washc4 ZDB-PUB-180717-4
- washc5: (disrupted) WT + MO2-washc5 ZDB-PUB-100929-15; (decreased rate) washc5<zf3379/+> ZDB-PUB-200518-12; (decreased rate) washc5<zf3379/zf3379> ZDB-PUB-200518-12
- web: (disrupted) web<tc288b/tc288b> ZDB-PUB-970210-25
- wnt3a: (decreased rate) WT + MO1-wnt3a ZDB-PUB-080306-16
- wnt5b: (decreased rate) wnt5b<ta98/ta98> ZDB-PUB-190814-2
- ywhag1: (arrhythmic) WT + MO1-ywhag1 + MO2-ywhag1 ZDB-PUB-100211-32; (arrhythmic) WT + MO1-ywhag1 ZDB-PUB-100211-32; (arrhythmic) WT + MO2-ywhag1 ZDB-PUB-100211-32
- yyo: (rhythm quality) yyo<m721/m721> (AB) ZDB-PUB-970210-24
- zbtb42: (process quality) WT + MO1-zbtb42 ZDB-PUB-140728-23

Further genes annotated to more specific terms (9):
kgp, strip2, neurl1aa, prrx1a, ogg1, cand1, fbxl22, cdk9, tre
